# pulmonary emphysema

Organism: Caenorhabditis elegans
Source: Alliance of Genome Resources disease annotations
Evidence codes: IEA electronic annotation

A chronic obstructive pulmonary disease that is characterized by permanent enlargement of air spaces distal to the terminal bronchioles and the destruction of the alveolar walls.

Associated genes (34):
- C32B5.7 (Peptidase C1A papain C-terminal domain-containing protein): marker via orthology, IEA based on CTSS (Hsa)
- C45B11.6 (Epoxide hydrolase): implicated via orthology, IEA based on EPHX1 (Hsa)
- cpi-1 (Cystatin cpi-1): marker via orthology, IEA based on CST3 (Hsa)
- cpi-2 (Cystatin cpi-2): marker via orthology, IEA based on CST3 (Hsa)
- egrh-1 (Early growth response factor homolog 1): marker via orthology, IEA based on EGR1 (Hsa)
- egrh-2 (C2H2-type domain-containing protein): marker via orthology, IEA based on EGR1 (Hsa)
- F56A4.3 (GST N-terminal domain-containing protein): implicated via orthology, IEA based on GSTP1 (Hsa)
- F56A4.4 (GST N-terminal domain-containing protein): implicated via orthology, IEA based on GSTP1 (Hsa)
- fut-8 (Alpha-(1,6)-fucosyltransferase): implicated via orthology, IEA based on Fut8 (Mmu)
- gcs-1 (Glutamate--cysteine ligase): implicated via orthology, IEA based on Gclc (Rno)
- gst-1 (Glutathione S-transferase P): implicated via orthology, IEA based on GSTP1 (Hsa)
- gst-10 (Glutathione S-transferase P 10;glutathione transferase): implicated via orthology, IEA based on GSTP1 (Hsa); IEA based on GSTM1 (Hsa) | marker via orthology, IEA based on GSTM3 (Hsa)
- gst-23 (Glutathione S-transferase): implicated via orthology, IEA based on GSTM1 (Hsa); IEA based on GSTP1 (Hsa)
- gst-25 (Glutathione S-transferase): implicated via orthology, IEA based on GSTP1 (Hsa)
- gst-41 (glutathione transferase): implicated via orthology, IEA based on GSTP1 (Hsa)
- hda-1 (Histone deacetylase 1): marker via orthology, IEA based on Hdac2 (Rno)
- hda-3 (Histone deacetylase): marker via orthology, IEA based on Hdac2 (Rno)
- jun-1 (BZIP domain-containing protein;Transcription factor jun-1): implicated via orthology, IEA based on Jun (Mmu)
- K03B8.6 (uncharacterized protein): implicated via orthology, IEA based on MMP9 (Hsa) | marker via orthology, IEA based on MMP9 (Hsa), Mmp9 (Rno)
- K08B4.7 (Cystatin): marker via orthology, IEA based on CST3 (Hsa)
- klo-1 (Glycoside hydrolase family 1 protein): implicated via orthology, IEA based on Kl (Mmu)
- klo-2 (Glycoside hydrolase family 1 protein): implicated via orthology, IEA based on Kl (Mmu)
- mus-81 (Crossover junction endonuclease MUS81): implicated via orthology, IEA based on Mus81 (Mmu)
- pat-3 (Integrin beta pat-3): implicated via orthology, IEA based on Itgb6 (Mmu)
- skn-1 (BZIP domain-containing protein;Protein skinhead-1): marker via orthology, IEA based on NFE2L2 (Hsa)
- sknr-1 (BZIP domain-containing protein): marker via orthology, IEA based on NFE2L2 (Hsa)
- srp-8 (Serpin domain-containing protein): implicated via orthology, IEA based on SERPINA1 (Hsa)
- T13H5.8 (Lipid scramblase CLPTM1L): implicated via orthology, IEA based on CLPTM1L (Hsa)
- tol-1 (TIR domain-containing protein): implicated via orthology, IEA based on Tlr4 (Mmu)
- W01A11.1 (Epoxide hydrolase;Microsomal epoxide hydrolase): implicated via orthology, IEA based on EPHX1 (Hsa)
- Y45G12C.3 (GST N-terminal domain-containing protein): implicated via orthology, IEA based on GSTP1 (Hsa)
- zmp-2 (Matrix metalloproteinase-B): marker via orthology, IEA based on Mmp9 (Rno)
- zmp-3 (Matrix metalloproteinase-C): marker via orthology, IEA based on Mmp9 (Rno)
- zmp-5 (Peptidase metallopeptidase domain-containing protein): implicated via orthology, IEA based on MMP1 (Hsa) | marker via orthology, IEA based on Mmp2 (Rno)

Identifier: DOID:9675
Synonyms: Centriacinar Emphysema; centriacinar emphysemas; Centrilobular Emphysema; centrilobular emphysemas; Focal Emphysema; focal emphysemas
Parent terms: is a chronic obstructive pulmonary disease; is a Emphysema
